gonorrhea
Homo sapiens, Harmonizome dataset GAD Gene-Disease Associations

A primary bacterial infectious disease that is a sexually transmitted infection, located_in uterus, located_in fallopian tube, located_in urethra, located_in mouth, located_in throat, located_in eye or located_in anus, has_material_basis_in Neisseria gonorrhoeae, which is transmitted_by contact with the penis, vagina, mouth, or anus or transmitted_by congenitally from mother to baby during delivery. The infection has_symptom burning sensation during urination, has_symptom discharge from the penis, has_symptom increased vaginal discharge, or has_symptom vaginal bleeding between periods. (Human Disease Ontology, DOID_7551)

Set type: disease
Association: gene-disease associations curated from genetic association studies
Measurement: genetic association by data aggregation from genome-wide association and other genetic association studies

Genes (3):
- HLA-C (major histocompatibility complex, class I, C)
- HLA-DQB1 (major histocompatibility complex, class II, DQ beta 1)
- IL2 (interleukin 2)
